# Habp4 (hyaluronic acid binding protein 4)

Organism: Mus musculus
Source: RegNetwork

Targets (6):
- Brpf3 (bromodomain and PHD finger containing, 3)
- Tln1 (talin 1)
- Vcl (vinculin)
- Sod1 (superoxide dismutase 1, soluble)
- Plek (pleckstrin)
- Wdr1 (WD repeat domain 1)
